Tityus obscurus: curated Gene Ontology annotations
Source: UniProt-GOA
Evidence codes: EXP inferred from experiment; HDA high-throughput direct assay; IDA direct assay; ISS sequence or structural similarity

potassium channel inhibitor activity (molecular function, GO:0019870)
- P60210 (Potassium channel toxin alpha-KTx 4.4): enables, IDA PMID:12445473
- P60211 (Potassium channel toxin alpha-KTx 18.1): enables, IDA PMID:12445473
- P83243 (Potassium channel toxin alpha-KTx 13.1): enables, IDA PMID:11113450

sodium channel inhibitor activity (molecular function, GO:0019871)
- P60214 (Beta-mammal/insect toxin To1): enables, IDA PMID:11821128
- P60213 (Toxin To3): enables, ISS

sodium channel regulator activity (molecular function, GO:0017080)
- P60212 (Alpha-toxin To2): enables, IDA PMID:15025998

toxin activity (molecular function, GO:0090729)
- P60212: enables, IDA PMID:15025998
- P60210: enables, IDA PMID:12445473
- P60211: enables, IDA PMID:12445473
- P60214: enables, IDA PMID:11821128
- P60215 (Beta-toxin To4): enables, ISS
- P83243: enables, IDA PMID:11113450

extracellular region (cellular component, GO:0005576)
- P60212: located in, EXP PMID:11821128; located in, HDA PMID:15025998
- P0DRF7 (Cryptide Pep-12): located in, EXP PMID:28918200
- P84688 (Toxin To7): located in, HDA PMID:15025998
- P0DRF5 (Cryptide Pep-10): located in, EXP PMID:28918200
- P0DRG4 (Cryptide Pep-19): located in, EXP PMID:28918200
- P0DRF2 (Cryptide Pep-7): located in, EXP PMID:28918200
- P84680 (Toxin To35): located in, HDA PMID:15025998
- P84679 (Toxin To33): located in, HDA PMID:15025998
- P84694 (Toxin To83): located in, HDA PMID:15025998
- P0DRF3 (Cryptide Pep-8): located in, EXP PMID:28918200
- P0DRE7 (Cryptide Pep-2): located in, EXP PMID:28918200
- A0A6P3CW73 (Cyclotide trypsin inhibitor TopI1): located in, EXP PMID:32787139
- P84691 (Toxin To61): located in, HDA PMID:15025998
- A0A1E1WVX2 (Metalloproteinase): located in, EXP PMID:29561852
- P84681 (Toxin To37): located in, HDA PMID:15025998
- P84693 (Toxin To5): located in, EXP PMID:22355312; located in, HDA PMID:15025998
- P84683 (Toxin To40): located in, HDA PMID:15025998
- P0DRF0 (Cryptide Pep-5): located in, EXP PMID:28918200
- P0DRG6 (Cryptide Pep-21): located in, EXP PMID:28918200
- P60210: located in, HDA PMID:15025998
- P0DRG0 (Cryptide Pep-15): located in, EXP PMID:28918200
- P0DRF6 (Cryptide Pep-11): located in, EXP PMID:28918200
- P84677 (Toxin To29): located in, HDA PMID:15025998
- P0DRF1 (Cryptide Pep-6): located in, EXP PMID:28918200
- P60211: located in, HDA PMID:15025998
- P60214: located in, EXP PMID:11821128; located in, HDA PMID:15025998
- P0DRG5 (Cryptide Pep-20): located in, EXP PMID:28918200
- P0DRG8 (Cryptide Pep-23): located in, EXP PMID:28918200
- P84676 (Cryptide To27): located in, HDA PMID:15025998
- P60215: located in, HDA PMID:15025998
- P60213: located in, HDA PMID:15025998
- P0DRH0 (Cryptide Pep-25): located in, EXP PMID:28918200
- P0DRF4 (Cryptide Pep-9): located in, EXP PMID:28918200
- P0DRG3 (Cryptide Pep-18): located in, EXP PMID:28918200
- P84678 (Toxin To31): located in, HDA PMID:15025998
- P84686 (Toxin To46): located in, HDA PMID:15025998
- P0DRE9 (Cryptide Pep-4): located in, EXP PMID:28918200
- P84685 (Toxin To6): located in, HDA PMID:15025998
- P0DRH2 (Cryptide Pep-27): located in, EXP PMID:28918200
- P0DRE6 (Cryptide Pep-1): located in, EXP PMID:28918200
- H1ZZI2 (Sodium channel toxin To13): located in, EXP PMID:22355312
- P0DRE8 (Cryptide Pep-3): located in, EXP PMID:28918200
- P0DRG2 (Cryptide Pep-17): located in, EXP PMID:28918200
- P84689 (Toxin To56): located in, HDA PMID:15025998
- P84690 (Toxin To58): located in, HDA PMID:15025998
- P84682 (Toxin To39): located in, HDA PMID:15025998
- P0DRG7 (Cryptide Pep-22): located in, EXP PMID:28918200
- H1ZZI3 (Toxin To14): located in, HDA PMID:15025998
- P0DRG9 (Cryptide Pep-24): located in, EXP PMID:28918200
- P83243: located in, HDA PMID:15025998
- P0DRF9 (Cryptide Pep-14): located in, EXP PMID:28918200
- P0DRG1 (Cryptide Pep-16): located in, EXP PMID:28918200
- P0DRH1 (Cryptide Pep-26): located in, EXP PMID:28918200
- P0DRF8 (Cryptide Pep-13): located in, EXP PMID:28918200
- P84692 (Toxin To64): located in, HDA PMID:15025998

venom-mediated inhibition of voltage-gated potassium channel activity (biological process, GO:0044562)
- P60210: involved in, IDA PMID:12445473
- P60211: involved in, IDA PMID:12445473
- P83243: involved in, IDA PMID:11113450

venom-mediated inhibition of voltage-gated sodium channel activity (biological process, GO:0044493)
- P60212: involved in, IDA PMID:15025998
- P60214: involved in, IDA PMID:11821128
